Organism: Caenorhabditis elegans
Source: WormBase phenotype annotations

Genes whose perturbation gives this phenotype (3):
- ima-3 (Importin subunit alpha-3): (RNAi) WBPaper00005055
- mut-7 (Exonuclease mut-7): (allele) WBPaper00032049
- npp-19 (Nucleoporin NUP35): (RNAi) WBPaper00032497

Phenotype: nuclear import defective
The directed movement of substances into the nucleus is impaired.
Identifier: WBPhenotype:0001707
Parent terms: is a nucleocytoplasmic transport defective
